Transcription factor: SGR5 (AT2G01940)
Species: Arabidopsis thaliana
Database: AGRIS AtRegNet

DAP-seq targets, PMID 27203113 (2041):
4CL8, 5PTASE11, 5PTase12, A/N-InvD, A/N-InvF, AAP6, AAT1, AATP1, ABCA1, ABCB11, ABCB12, ABCB15, ABCB4, ABCC4, ABCF5, ABCG31, ABCG34, ABCG4, ABCG43, ABF1, ABO3, ABP1, ACA8, ACD6, ACO2,
ACR3, ACR5, ACS10, ACS2, ACS8, ACT7, ACX1, ADA2A, ADC1, ADF5, ADT4, AFB2, AFO, AG, AGD2, AGG3, AGL46, AGL75, AGL98, AGO10, AGP10, AGP17, AGP25, AGT2, AHL20,
AHL22, AIL6, AIL7, AIR1, AK-HSDH II, AL3, ALD1, ALDH2B4, ALDH3H1, ALKBH2, ALN, ALPHA-SNAP2, ALPHA-VPE, AMI1, AMSH1, AMT2, ANAC026, ANAC087, ANT, AOP3, APC6, APL, APL3, APM1, APP1,
APRR2, APRR6, APT2, APT5, APX6, AR791, ARA1, ARAC5, ARAD1, ARF1, ARF11, ARF1A1C, ARGAH2, ARLA1B, ARR7, AS1, ASL5, ASPGB1, AT-HF, AT1G01180, AT1G01320, AT1G01920, AT1G02610, AT1G02630, AT1G02770,
AT1G02816, AT1G02890, AT1G03010, AT1G03250, AT1G04684, AT1G04700, AT1G04810, AT1G05170, AT1G05710, AT1G06640, AT1G07070, AT1G07990, AT1G08750, AT1G08985, AT1G09150, AT1G09290, AT1G09440, AT1G09470, AT1G09575, AT1G09650, AT1G10650, AT1G10657, AT1G11030, AT1G11380, AT1G11670,
AT1G11710, AT1G11770, AT1G12064, AT1G12423, AT1G12845, AT1G12890, AT1G12938, AT1G13680, AT1G13970, AT1G14240, AT1G14340, AT1G14500, AT1G16950, AT1G17030, AT1G17285, AT1G17360, AT1G17744, AT1G18191, AT1G18770, AT1G19290, AT1G19830, AT1G19840, AT1G20040, AT1G20170, AT1G20380,
AT1G20430, AT1G20670, AT1G20750, AT1G21150, AT1G21528, AT1G21530, AT1G21800, AT1G21950, AT1G21960, AT1G22120, AT1G22160, AT1G22350, AT1G22830, AT1G23040, AT1G23890, AT1G23935, AT1G23950, AT1G24265, AT1G24733, AT1G25400, AT1G25422, AT1G25510, AT1G25530, AT1G26730, AT1G26850,
AT1G26930, AT1G26940, AT1G26970, AT1G27180, AT1G27190, AT1G28100, AT1G28190, AT1G28240, AT1G28390, AT1G28410, AT1G28591, AT1G28740, AT1G28760, AT1G29010, AT1G29020, AT1G29080, AT1G29460, AT1G29530, AT1G29830, AT1G29850, AT1G29951, AT1G29952, AT1G30200, AT1G30282, AT1G30660,
AT1G30930, AT1G31245, AT1G31250, AT1G31319, AT1G31540, AT1G31750, AT1G31875, AT1G31950, AT1G32375, AT1G32780, AT1G32970, AT1G33055, AT1G33080, AT1G33120, AT1G33550, AT1G33590, AT1G33743, AT1G34042, AT1G34047, AT1G34095, AT1G34250, AT1G34350, AT1G34470, AT1G34530, AT1G34570,
AT1G35350, AT1G35617, AT1G35700, AT1G35740, AT1G35760, AT1G35820, AT1G35920, AT1G36050, AT1G36130, AT1G36230, AT1G36441, AT1G36570, AT1G36580, AT1G36675, AT1G36700, AT1G38149, AT1G42440, AT1G42515, AT1G42980, AT1G43020, AT1G43330, AT1G43600, AT1G43900, AT1G44030, AT1G44050,
AT1G44760, AT1G44920, AT1G45170, AT1G45256, AT1G46192, AT1G47405, AT1G47480, AT1G47540, AT1G47765, AT1G47780, AT1G47910, AT1G47940, AT1G48095, AT1G48170, AT1G48280, AT1G48510, AT1G48540, AT1G49200, AT1G49350, AT1G49405, AT1G49840, AT1G50130, AT1G50160, AT1G50280, AT1G50732,
AT1G50930, AT1G51120, AT1G51160, AT1G51175, AT1G51850, AT1G51870, AT1G51990, AT1G52130, AT1G52310, AT1G52470, AT1G52630, AT1G52696, AT1G52730, AT1G53010, AT1G53360, AT1G53560, AT1G53690, AT1G53860, AT1G54010, AT1G54385, AT1G54730, AT1G55205, AT1G55615, AT1G55680, AT1G55820,
AT1G56030, AT1G56230, AT1G56233, AT1G56242, AT1G56270, AT1G56480, AT1G56720, AT1G57840, AT1G58110, AT1G58242, AT1G59885, AT1G60010, AT1G60110, AT1G60580, AT1G60590, AT1G60680, AT1G60760, AT1G60900, AT1G61105, AT1G61200, AT1G61420, AT1G61460, AT1G61550, AT1G61660, AT1G61740,
AT1G61860, AT1G61930, AT1G62050, AT1G62210, AT1G62370, AT1G62695, AT1G62790, AT1G62870, AT1G63070, AT1G63170, AT1G63240, AT1G63295, AT1G63480, AT1G63770, AT1G64180, AT1G64355, AT1G64380, AT1G64620, AT1G65120, AT1G65170, AT1G65484, AT1G65490, AT1G65780, AT1G65830, AT1G66235,
AT1G66290, AT1G66480, AT1G67050, AT1G67270, AT1G67340, AT1G67460, AT1G67520, AT1G67820, AT1G68080, AT1G68185, AT1G68250, AT1G68330, AT1G68400, AT1G68470, AT1G68780, AT1G68820, AT1G69790, AT1G69990, AT1G70250, AT1G70470, AT1G70505, AT1G70550, AT1G70790, AT1G70900, AT1G70949,
AT1G71015, AT1G71240, AT1G71500, AT1G71866, AT1G71910, AT1G71970, AT1G71980, AT1G72070, AT1G72090, AT1G72100, AT1G72141, AT1G72690, AT1G73200, AT1G73860, AT1G73950, AT1G74055, AT1G74330, AT1G74790, AT1G75090, AT1G75370, AT1G75388, AT1G75394, AT1G75530, AT1G75880, AT1G76280,
AT1G76380, AT1G76600, AT1G77145, AT1G77330, AT1G77400, AT1G77600, AT1G77620, AT1G77855, AT1G77885, AT1G77960, AT1G78110, AT1G79470, AT1G79600, AT1G80060, AT1G80530, AT1G80570, AT1G80640, AT1G80831, AT1G80960, AT2G01020, AT2G01023, AT2G01050, AT2G01210, AT2G01540, AT2G01640,
AT2G01690, AT2G01870, AT2G02060, AT2G02103, AT2G02440, AT2G02490, AT2G02750, AT2G02835, AT2G02910, AT2G03280, AT2G03380, AT2G03640, AT2G03810, AT2G03913, AT2G03932, AT2G04047, AT2G04150, AT2G04250, AT2G04440, AT2G04460, AT2G04650, AT2G05025, AT2G05160, AT2G05270, AT2G05910,
AT2G06020, AT2G06025, AT2G06400, AT2G06420, AT2G06985, AT2G08986, AT2G10100, AT2G10256, AT2G10710, AT2G10730, AT2G10980, AT2G11330, AT2G11610, AT2G11970, AT2G12760, AT2G13110, AT2G13115, AT2G13274, AT2G13450, AT2G13542, AT2G13550, AT2G13705, AT2G14405, AT2G14420, AT2G14510,
AT2G14796, AT2G14950, AT2G15150, AT2G15270, AT2G16405, AT2G16560, AT2G16586, AT2G16990, AT2G17300, AT2G17556, AT2G17630, AT2G18420, AT2G18490, AT2G18670, AT2G18780, AT2G18876, AT2G18917, AT2G18969, AT2G19050, AT2G19146, AT2G19180, AT2G19250, AT2G19270, AT2G19780, AT2G19803,
AT2G20100, AT2G21130, AT2G21188, AT2G22050, AT2G22180, AT2G22280, AT2G22440, AT2G22820, AT2G23040, AT2G23093, AT2G23330, AT2G23370, AT2G23450, AT2G23520, AT2G23690, AT2G23700, AT2G23790, AT2G23834, AT2G23950, AT2G24600, AT2G24615, AT2G24880, AT2G25480, AT2G25482, AT2G25720,
AT2G25730, AT2G25910, AT2G26160, AT2G26780, AT2G27130, AT2G27228, AT2G27229, AT2G27650, AT2G27775, AT2G27900, AT2G28120, AT2G28130, AT2G28360, AT2G28690, AT2G28870, AT2G29020, AT2G29670, AT2G29679, AT2G29920, AT2G30270, AT2G30600, AT2G30660, AT2G30830, AT2G30933, AT2G31080,
AT2G31141, AT2G31850, AT2G32170, AT2G33220, AT2G33280, AT2G33360, AT2G33400, AT2G33430, AT2G33550, AT2G34060, AT2G34224, AT2G34270, AT2G34315, AT2G34340, AT2G34670, AT2G35155, AT2G35170, AT2G35360, AT2G35730, AT2G35760, AT2G35859, AT2G36030, AT2G36040, AT2G36916, AT2G37120,
AT2G37160, AT2G37435, AT2G37540, AT2G37890, AT2G38180, AT2G38544, AT2G38600, AT2G39360, AT2G39980, AT2G40070, AT2G40233, AT2G40240, AT2G40270, AT2G40420, AT2G40640, AT2G41475, AT2G41620, AT2G41760, AT2G41920, AT2G41970, AT2G42950, AT2G42955, AT2G43250, AT2G43340, AT2G43386,
AT2G43670, AT2G43700, AT2G43730, AT2G43760, AT2G44280, AT2G44600, AT2G44800, AT2G44830, AT2G44930, AT2G45120, AT2G45135, AT2G45161, AT2G45180, AT2G45220, AT2G45403, AT2G45460, AT2G45500, AT2G47670, AT2G47850, AT3G01410, AT3G02280, AT3G02330, AT3G02530, AT3G02740, AT3G03070,
AT3G03130, AT3G03460, AT3G03570, AT3G03670, AT3G03680, AT3G03726, AT3G03930, AT3G03960, AT3G04000, AT3G04500, AT3G04860, AT3G05110, AT3G05320, AT3G05980, AT3G06270, AT3G06320, AT3G07510, AT3G07570, AT3G08680, AT3G09130, AT3G10320, AT3G10610, AT3G11310, AT3G11470, AT3G11490,
AT3G11590, AT3G11760, AT3G12915, AT3G13000, AT3G13630, AT3G14260, AT3G14860, AT3G15300, AT3G15570, AT3G16070, AT3G16230, AT3G16370, AT3G17140, AT3G17720, AT3G18410, AT3G18700, AT3G18870, AT3G18900, AT3G19055, AT3G19100, AT3G19740, AT3G19850, AT3G19900, AT3G19920, AT3G20160,
AT3G20180, AT3G20541, AT3G20730, AT3G21020, AT3G21320, AT3G21338, AT3G21400, AT3G21690, AT3G22220, AT3G22240, AT3G22980, AT3G23020, AT3G23870, AT3G24120, AT3G24180, AT3G24190, AT3G24260, AT3G24480, AT3G24535, AT3G24760, AT3G25014, AT3G25260, AT3G25470, AT3G25630, AT3G25700,
AT3G26140, AT3G26440, AT3G26486, AT3G26742, AT3G27095, AT3G27150, AT3G27320, AT3G27480, AT3G27590, AT3G27845, AT3G28220, AT3G28690, AT3G28790, AT3G28899, AT3G29070, AT3G29120, AT3G29150, AT3G29152, AT3G29156, AT3G29252, AT3G29265, AT3G29560, AT3G29820, AT3G30110, AT3G30183,
AT3G30200, AT3G30245, AT3G30520, AT3G30708, AT3G30778, AT3G30790, AT3G31960, AT3G32164, AT3G32902, AT3G32917, AT3G32980, AT3G33055, AT3G33058, AT3G33112, AT3G41761, AT3G41979, AT3G42190, AT3G42206, AT3G42316, AT3G42535, AT3G42820, AT3G42830, AT3G42924, AT3G43144, AT3G43270,
AT3G43410, AT3G43425, AT3G43521, AT3G43650, AT3G43726, AT3G43840, AT3G43890, AT3G43950, AT3G44370, AT3G45030, AT3G45180, AT3G45260, AT3G45750, AT3G45760, AT3G45900, AT3G45940, AT3G46050, AT3G46380, AT3G46400, AT3G46540, AT3G46616, AT3G46680, AT3G46690, AT3G46880, AT3G46890,
AT3G47150, AT3G47680, AT3G47800, AT3G48030, AT3G48195, AT3G48210, AT3G48240, AT3G48410, AT3G49220, AT3G49350, AT3G49520, AT3G50230, AT3G50340, AT3G50400, AT3G50490, AT3G50880, AT3G51220, AT3G51350, AT3G51410, AT3G51540, AT3G51670, AT3G51720, AT3G52230, AT3G52480, AT3G52490,
AT3G52510, AT3G52561, AT3G52920, AT3G53235, AT3G53830, AT3G53990, AT3G54470, AT3G54830, AT3G55080, AT3G55720, AT3G55960, AT3G56220, AT3G56408, AT3G56720, AT3G56760, AT3G56770, AT3G56880, AT3G57070, AT3G57120, AT3G57570, AT3G57640, AT3G58060, AT3G58080, AT3G58260, AT3G59110,
AT3G59240, AT3G59780, AT3G60210, AT3G60290, AT3G60318, AT3G60670, AT3G60690, AT3G61920, AT3G62260, AT3G62320, AT3G62330, AT3G62510, AT3G62630, AT3G63020, AT3G63210, AT4G00670, AT4G00870, AT4G00895, AT4G00940, AT4G01170, AT4G01180, AT4G01230, AT4G01580, AT4G02317, AT4G02370,
AT4G02400, AT4G02405, AT4G02410, AT4G02630, AT4G02800, AT4G02830, AT4G03140, AT4G03450, AT4G03570, AT4G03620, AT4G03830, AT4G04255, AT4G04460, AT4G04525, AT4G04601, AT4G04630, AT4G04692, AT4G04750, AT4G05400, AT4G05490, AT4G06496, AT4G06670, AT4G06700, AT4G08151, AT4G08400,
AT4G08650, AT4G08660, AT4G08871, AT4G08956, AT4G08990, AT4G09160, AT4G09530, AT4G09560, AT4G09584, AT4G09587, AT4G09750, AT4G09860, AT4G10210, AT4G10480, AT4G10490, AT4G10540, AT4G10910, AT4G11170, AT4G11230, AT4G11400, AT4G11990, AT4G12050, AT4G12405, AT4G12450, AT4G12540,
AT4G12840, AT4G12870, AT4G13100, AT4G13220, AT4G13780, AT4G13970, AT4G14260, AT4G14272, AT4G14305, AT4G14730, AT4G14740, AT4G15160, AT4G15390, AT4G15620, AT4G15630, AT4G16146, AT4G16150, AT4G16155, AT4G16330, AT4G16380, AT4G16540, AT4G16550, AT4G16630, AT4G16765, AT4G16770,
AT4G16980, AT4G17420, AT4G17790, AT4G17800, AT4G17990, AT4G18260, AT4G18580, AT4G18692, AT4G19730, AT4G19820, AT4G20200, AT4G20210, AT4G20220, AT4G20930, AT4G21216, AT4G21360, AT4G21460, AT4G22020, AT4G22360, AT4G22470, AT4G22730, AT4G22860, AT4G23510, AT4G24015, AT4G24200,
AT4G24480, AT4G24810, AT4G24977, AT4G25040, AT4G25315, AT4G25410, AT4G26130, AT4G26470, AT4G27020, AT4G27270, AT4G27415, AT4G27620, AT4G27640, AT4G27700, AT4G28180, AT4G28240, AT4G28370, AT4G28380, AT4G28652, AT4G29090, AT4G29100, AT4G29240, AT4G29610, AT4G29930, AT4G29990,
AT4G30020, AT4G30130, AT4G30260, AT4G30990, AT4G31230, AT4G31280, AT4G31290, AT4G31615, AT4G32105, AT4G32290, AT4G32390, AT4G32530, AT4G32630, AT4G32924, AT4G33080, AT4G33160, AT4G33380, AT4G33960, AT4G34730, AT4G35025, AT4G35070, AT4G35240, AT4G35670, AT4G36520, AT4G36580,
AT4G36600, AT4G36820, AT4G36960, AT4G37090, AT4G37100, AT4G37190, AT4G37240, AT4G37483, AT4G37895, AT4G38070, AT4G39050, AT4G39900, AT4G40050, AT5G01150, AT5G01225, AT5G01880, AT5G02420, AT5G02450, AT5G02540, AT5G02640, AT5G02700, AT5G02910, AT5G03130, AT5G03220, AT5G03700,
AT5G04380, AT5G04460, AT5G04680, AT5G04760, AT5G05090, AT5G05130, AT5G05140, AT5G05480, AT5G06130, AT5G06180, AT5G06270, AT5G06330, AT5G06660, AT5G06750, AT5G07020, AT5G07340, AT5G07410, AT5G07580, AT5G07620, AT5G07790, AT5G08230, AT5G08520, AT5G09876, AT5G10190, AT5G10580,
AT5G11230, AT5G11460, AT5G11660, AT5G11870, AT5G11930, AT5G12450, AT5G12930, AT5G12950, AT5G13240, AT5G13250, AT5G13360, AT5G13430, AT5G13620, AT5G13810, AT5G14130, AT5G14230, AT5G14470, AT5G14940, AT5G15390, AT5G15740, AT5G16200, AT5G16360, AT5G16450, AT5G16740, AT5G17010,
AT5G17270, AT5G17370, AT5G17760, AT5G18037, AT5G18920, AT5G20110, AT5G20560, AT5G20640, AT5G20700, AT5G20820, AT5G20840, AT5G21080, AT5G21100, AT5G22160, AT5G22490, AT5G22720, AT5G22730, AT5G22760, AT5G22794, AT5G23110, AT5G23490, AT5G23920, AT5G24320, AT5G24370, AT5G24450,
AT5G24735, AT5G24870, AT5G25240, AT5G25305, AT5G25820, AT5G26050, AT5G26090, AT5G26286, AT5G26620, AT5G26770, AT5G26775, AT5G27220, AT5G27400, AT5G27490, AT5G27830, AT5G28060, AT5G28150, AT5G28200, AT5G28240, AT5G28250, AT5G28469, AT5G28524, AT5G28535, AT5G28641, AT5G28642,
AT5G28698, AT5G28824, AT5G31804, AT5G32400, AT5G33250, AT5G33370, AT5G35111, AT5G35120, AT5G35405, AT5G35495, AT5G35601, AT5G35732, AT5G35735, AT5G36015, AT5G36090, AT5G36260, AT5G36280, AT5G36960, AT5G37160, AT5G37240, AT5G37360, AT5G37440, AT5G37550, AT5G37590, AT5G37740,
AT5G37790, AT5G37940, AT5G37960, AT5G38010, AT5G38030, AT5G38090, AT5G38200, AT5G38540, AT5G38710, AT5G38870, AT5G39370, AT5G39590, AT5G39895, AT5G40000, AT5G40030, AT5G40140, AT5G40450, AT5G40540, AT5G40690, AT5G40920, AT5G40945, AT5G41180, AT5G41460, AT5G41630, AT5G41680,
AT5G41730, AT5G41761, AT5G41765, AT5G41810, AT5G41835, AT5G41908, AT5G42010, AT5G43175, AT5G43390, AT5G43535, AT5G43560, AT5G43670, AT5G43800, AT5G44020, AT5G44060, AT5G44090, AT5G44568, AT5G44578, AT5G45190, AT5G45275, AT5G45510, AT5G45540, AT5G45660, AT5G45760, AT5G45960,
AT5G46000, AT5G46020, AT5G46230, AT5G46580, AT5G46900, AT5G46915, AT5G47020, AT5G47050, AT5G47250, AT5G47490, AT5G47610, AT5G47940, AT5G48220, AT5G48240, AT5G48310, AT5G48385, AT5G48680, AT5G49110, AT5G49640, AT5G49690, AT5G49860, AT5G49950, AT5G50130, AT5G50150, AT5G50350,
AT5G50915, AT5G51380, AT5G51580, AT5G51740, AT5G51845, AT5G52050, AT5G52180, AT5G52780, AT5G52882, AT5G52890, AT5G53090, AT5G53410, AT5G53420, AT5G53750, AT5G54569, AT5G54585, AT5G54830, AT5G55220, AT5G55340, AT5G55370, AT5G55570, AT5G55670, AT5G55750, AT5G55780, AT5G56350,
AT5G56380, AT5G56530, AT5G57100, AT5G57150, AT5G57625, AT5G57720, AT5G58005, AT5G58110, AT5G58412, AT5G58660, AT5G58750, AT5G58784, AT5G58830, AT5G58840, AT5G58990, AT5G59360, AT5G59410, AT5G60470, AT5G60670, AT5G60800, AT5G60978, AT5G61190, AT5G61310, AT5G61470, AT5G61490,
AT5G61570, AT5G62280, AT5G62370, AT5G62580, AT5G62830, AT5G62890, AT5G63087, AT5G63220, AT5G63460, AT5G65120, AT5G65220, AT5G65500, AT5G65590, AT5G65740, AT5G65990, AT5G66390, AT5G66580, AT5G66660, AT5G66860, AT5G67411, AtCaN2, ATCHX5, ATDOF4.2, ATG12A, ATG13,
ATG18D, ATG18G, ATH1, ATMAP65-6, ATMDAR2, ATNTH1, AtNug2, ATOZI1, ATPMEPCRB, ATRX, ATS3, ATSDI1, ATSK12, ATSTE24, ATTPPA, ATX1, AUR2, AXR3, BAM3, BAM5, BAM6, BAS1, BB, BBX27, BEE3,
BEL1, BGAL1, BGLU47, BLH7, BME3, BNQ2, BOP2, BR6OX2, BRL2, BRU6, BRXL1, BRXL4, BSMT1, BUD2, BXL1, bZIP, BZIP25, BZIP27, bZIP44, bZIP58, bZIP7, BZO2H3, CAC2, CALS5, CAMS1,
CAT4, CAT7, CB5-D, CBF1, CBF4, CBR, CCT1, CDS4, CDT1A, CER3, CESA4, CFM3A, CHR34, CHR4, CHX11, CHX12, CID13, CIPK12, CIPK18, CIPK9, ckl4, CKL6, CLASP, CLC-A, CLE18,
CLE44, CLE5, CLPP4, CLV1, CM1, CML11, CNGC13, COBL5, COPT6, CORI3, CP1, CPK23, CPK26, CPK29, CPSF73-II, CRF3, CRK3, CRK32, CRR42, CRSH, CSD3, CSLA02, CSLA07, CSN5A, CTL2,
CUC3, CVL1, CVP2, CW14, CWLP, CXE12, CYCB1;5, CYCB2;4, CYCD3;1, CYCD4;2, cycp3;1, CYP51G1, CYP705A13, CYP705A24, CYP707A1, CYP709B1, CYP710A2, CYP710A4, CYP714A2, CYP71A20, CYP71B10, CYP71B14, CYP71B2, CYP71B4, CYP71B9,
CYP77B1, CYP78A7, CYP81K2, CYP93D1, CYP94B3, CYP94D1, CYP96A12, CYTC6A, D6PKL2, DAYSLEEPER, DECOY, DEG3, DEG5, DEP, DGK3, DGL, DGL1, DGR2, DIR1, DIS2, DMP2, DMS3, DOF2, DOF2.4, DOF4.4,
DOG1, DPBF2, DREB26, DRG1, DRIP2, DRP4D, DWF4, EB1C, ECI1, ECS1, EDA11, EDA39, EDM2, EDS5, EIF2, EIL1, ELF4-L3, ELM1, EMB1467, EMB3012, EMB3103, ENODL16, ENODL18, EOL1, ER,
ERD10, ERF10, ERF104, ESC, ESE3, ESP, ETR2, EXL3, EXLB1, EXO, EXO70A1, EXO70B2, EXO70H2, EXPA10, EXPA11, EXPA9, EXT3, F8H, FAO3, FAP1, FAR4, FDM4, FEY, FIB4, FIM1,
FIP1, FLN1, FLS5, FRA3, FRO1, FRO8, FRS11, FTM1, FTSH8, FUS9, G18E, G6PD5, GA1, GA20OX3, GA3OX1, GAE6, GALS3, GAPC1, GATA15, GATB, GCR1, GF14 PHI, GGT3, GH9B1, GH9B13,
GID1B, GIP1, GLK2, GLL22, GLP5, GLR2.7, GLR3.4, GMII, GPAT6, GPT1, GPX5, GRF5, GRF8, GRP2B, GRP9, GRXS13, GSR 1, GSTF3, GSTU9, GTR1, GTR2, GUS2, GUS3, HAC2, HAT22,
HB-12, HB-3, HB2, HB23, HB4, HB51, HB53, HCAR, HCC1, HCF153, HDG10, HDG11, HDG9, HINT4, HISN6B, HK2, HMA2, HMG2, HMGB5, HMT-1, HSFB4, HVA22F, HYP1, IAA13, IAR4,
IDD11, IDD14, ILL6, IMPA-8, IPK1, IPT1, IQD11, iqd2, IQD27, IQD30, iqd32, Iqd4, IREG2, KAC1, KAN2, KAN3, KAT2, KCO2, KCS12, KCS4, KDR, KLCR3, KMS2, KNAT3, KNAT4,
KNAT7, KRP2, KTI1, KUOX1, LARP6c, LAS1, LAX1, LBD11, LBD14, LBD18, LBD20, LBD29, LBD4, LBD40, LBD41, LBD42, LBO1, LCR32, LCR50, LEA4-5, LETM2, LHW, LigB, LINC1, LOG1,
LOG2, LOH2, LOV1, LOX5, LRL1, LRR XI-23, LSH3, LSM8, LTI65, LTP, LUG, LURP1, MAB1, MAF5, MAKR4, MAKR6, MAP65-7, MAP70-1, MAP70-5, MAPKKK17, MCM2, MCM5, MCM9, MCT1, MED10A,
MED19A, MEE15, MES11, MES12, MES19, MES4, MES6, MES9, MIPS1, MIR156e, MIR166d, MIR167a, MIR169d, MIR171b, MIR394b, MIR414, MIR823, MIR863, MKK9, MKP1, MLO1, MLO2, MLP329, MOL1, MOS14,
MP, MRB1, MRH2, MRH6, MRN1, MSH5, MSP2, MSRB2, MSRB7, MUM2, MYB1, MYB101, MYB107, MYB108, MYB118, MYB21, MYB3, MYB31, MYB43, MYB59, MYB61, MYB84, MYB86, MYB87, MYB90,
MYB96, MYC2, NAC004, NAC005, NAC019, NAC020, NAC028, NAC032, NAC047, NAC049, NAC060, NAC074, NAC075, NAC099, NAC1, NAC100, NAC101, NADK3, NADP-ME1, NAGS1, NAI2, NAKR2, NCED5, NEK2, NERD,
NET1D, NET3A, NET4A, NET4B, NF-YA5, NGA1, NiaP, NIC3, NIG1, NIK3, NINJA, NIP1;2, NLM1, NOGC1, NP3, NPR3, NRAMP3, NRPD4, NRT1.8, NRT1:2, NRT2.2, NRT2.3, NTL8, NTL9, NTRA,
NTRB, NUDT18, NUDT2, NUDX25, NYE1, OBP1, OCT4, OFP15, OFP7, OMR1, OPS, OPT5, OPT7, P4H5, P5CS2, PAE1, PAN, PAO4, PAP10, PAP25, PAP7, PBE1, PCAP1, PCR1, PDAT,
PDE340, PDE345, PDK, PDLP1, PDV1, PEI1, PERK15, PES2, PFI, PG2, PGI1, PGIP2, PGL1, PGL2, PGL4, PGSIP3, PHB, PHB1, PHT1;4, PHYD, PID2, PIL1, PIL5, PIN8, PIP2;8,
PKP-BETA1, PKp3, PLAT3, PLDGAMMA1, PLL2, PLP5, PLT2, PMAT1, PMD2, PnsB2, PPa1, PPa5, PPI1, PPI2, PRH75, PROPEP6, PSD3, PSK6, PTI1-4, PTR2, PTR3, PTR5, PUB26, PUM10, PUP19,
PUP4, PUP5, PWD, PXY, PYL1, PYL2, PYR6, QQT2, QRT2, QUA3, QWRF8, RA-5, RAB8C, RABA5E, RAD4, RAD5, RALFL26, RAP2.10, RAV2, RbcX1, RBOH F, RBOHD, RER1B, RFC1, RGE1,
RGLG1, RGP1, RHA1, RIC3, RIN3, RIP3, RIPK, RLP18, RLP23, RLP29, RLP57, RLP6, ROC3, ROPGAP3, ROPGEF14, ROPGEF2, RPI2, RPL, RPP4, RPS18C, RPS4, RR18, RRTF1, RSH2, RST1,
RTFL12, RTFL8, RTNLB3, SAP, SAR2, SCC3, SCI1, SCL14, SCL3, scpl10, SCPL12, scpl14, scpl25, scpl31, scpl38, scpl46, SCRL21, SDG25, SDN3, SDT, SEC10, SEC6, SEOR1, SETH6, SFR2,
SGR5, SHL1, SHM7, SKL1, SKP2B, sks7, sks8, SLAH4, SLY2, SMC2, SNF4, SOFL1, SOM, SPCH, SPHK2, SPO11-2, SPP, SPPL5, SPR1, SQN, SR1, SR45a, SRS4, SSP4, STM,
STR18, STS, SUC1, SUFE2, SUP, SUVH1, SUVR1, SVR1, SWEET11, SWEET12, SWEET17, SWEET7, SWI3B, SYP124, SYP125, SYP32, TAF15, TAG1, TASIR-ARF, TAT7, TBL26, TBL32, TBL37, TBL41, TBL45,
TCH2, TCH4, TCP12, TCP16, TCP2, TGA6, TGA9, TH8, THO1, TMT1, TON1A, TPL, TPPC, TPPE, TPPJ, TPR1, TPR2, TPS4, TRM11, TRM12, TRM14, TRM19, TRM3, TRM9, TRX3,
TRZ1, TSD2, TT8, TTL4, TUA3, TUA5, TUB2, TUB8, UAH, UBC12, UBC6, UBP11, UBP12, UBP2, UBQ7, UGT71C1, UGT71C2, UGT76D1, UGT76E1, UGT76E11, UGT84A4, UGT85A1, ULT1, UMAMIT15, UMAMIT17,
UMAMIT21, UMAMIT8, UNG, UPL7, UTR5, UVH3, UXS5, VAB3, VAL3, VCS, VIK, VIN3, VIP4, VPS26A, WOX13, WPP1, WRI1, WRI4, WRKY11, WRKY27, WRKY29, WRKY42, WRKY48, WRKY49, WRKY72,
XIG, XIJ, XIP1, XLG1, XPO1A, XRI1, XTH12, XTH31, XTH33, XTH7, XYP1, YAB5, YSL8, ZF14, ZIP10, ZIP5
